Organism: Homo sapiens
Source: Harmonizome dataset GO Biological Process Annotations 2023
Set type: biological process
Association: gene-biological process associations from curated gene annotations
Measurement: association by literature curation

Genes (8):
- NEK7 (NIMA related kinase 7)
- CYP11B2 (cytochrome P450 family 11 subfamily B member 2)
- CYP11B1 (cytochrome P450 family 11 subfamily B member 1)
- DLG2 (discs large MAGUK scaffold protein 2)
- CRHBP (corticotropin releasing hormone binding protein)
- DLG4 (discs large MAGUK scaffold protein 4)
- SLC12A2 (solute carrier family 12 member 2)
- CACNA1H (calcium voltage-gated channel subunit alpha1 H)

Set: response to potassium ion
Any process that results in a change in state or activity of a cell or an organism (in terms of movement, secretion, enzyme production, gene expression, etc.) as a result of a potassium ion stimulus. (Gene Ontology, GO_0035864)
Link: http://amigo.geneontology.org/amigo/term/GO_0035864
